# MDAMB231 (part 2 of 2)

Organism: Homo sapiens
Source: Harmonizome dataset Heiser et al., PNAS, 2011 Cell Line Gene Expression Profiles
Set type: cell line
Association: gene-cell line associations by differential expression of gene across cell lines
Measurement: gene expression by microarray

High expression, continued:
ZNF214, TMEM132B, HSPE1, VPS29, CCL8, CDY2A, PTCHD3, MARCHF3, DKK1, SLC25A37, ENO2, PABIR2, TK2, SPCS3, GNAT3, THUMPD2, EIF2AK4, PRR4, PSMB5, SIL1, GPR142, TTN, FKBP6, HNF4G, GBE1,
APC, COL19A1, RPL6, SACS, HDAC2, SLC47A1, CHMP6, IGLV2-11, GFI1B, HSD3B1, LCE5A, PPP1R15A, STARD4, LENG8, VAMP4, OR1J2, NUP155, SNRK, ZNF718, FABP5, UBE2M, STIL, SPAG1, SCFD1, DKC1,
YWHAQ, FBXO10, RHEB, CLEC4D, BAAT, EGR1, NECAP1, USP24, SNRPB, SLC12A4, RTL1, TTL, DENND4A, AGK, PAQR7, UTP14A, KIR3DL1, MYOZ1, SAMD5, KRTAP10-3, NCLN, MRPL10, PMAIP1, ECM1, PFDN6,
SSH1, NOX4, ZNF45, RBM27, BTBD1, PRCP, DPY19L2P2, SLC16A7, TBCEL, IDH3A, APBA2, MAN2C1, RAB11FIP5, S100A7P3, SLC35D3, MTHFD1L, RAET1E, MYO16, CLPS, RAD51AP1, LHX4, CCDC51, TARS1, RTN4, G3BP1,
MAD2L1, NXF2, OR3A1, OR10H5, SAMD4A, MUSTN1, PSMD14, IL31RA, HMGB4, DEFB105A, B3GALNT1, AP2S1, UGT8, STAMBP, CSDE1, SERPINE1, ACYP1, GAGE12C, RNF7, LELP1, PITPNA, BTF3, IL27, LILRB1, CYP2C9,
ISX, MAGEA9, DENND2A, MMD, CCN3, BCAR1, TTTY6B, SRF, THEM5, KLF16, ZSCAN12, UNC45A, PHC1, XPA, LRRC34, IAH1, HMGB1, SPANXN1, RPL23, RAB35, PARP2, ARHGAP11A, OXNAD1, PRAMEF10, NCF1,
OR10H2, RBM25, FH, SMS, PRIM2, PAWR, SLC26A7, ZRSR2P1, CCNB2, DDX1, RNH1, AGPAT5, HK2, GDF5-AS1, GSTT2, EXOSC5, TTF1, OR2AJ1, EMILIN2, FAM106A, NAPSB, GLOD5, MAP2K3, TTBK1, BAZ1A,
PLCXD3, FYN, CYP11B2, TRIM23, CD3G, VSTM1, GEMIN4, SFTPA1, ZNF275, ANK2, DDX28, SMYD4, SEPTIN2, MTFMT, ZKSCAN5, ATF1, CYP4A22, RANBP1, SPTBN1, RFC3, THRAP3, MDN1, RIF1, PRR13, ENY2,
CATSPER4, YIPF7, FUBP1, CCDC77, SLC4A4, TCEAL3, SGO1, EIF3I, ZNF592, SLAIN1, DEAF1, VCL, D2HGDH, TOX, CCDC25, RIPOR1, LPXN, OR2D2, APPL1, HSPD1, BCLAF1, PRY, CNN3, ZEB1, CASP9,
CTCFL, TOX4, PPM1M, FAM53A, ART1, LRP4, RPL29, CPT1C, TRMT11, KHSRP, NUP93, HES3, GALNT10, CLEC4M, ALAS1, MBL2, MCM10, PRPF8, CDK5RAP3, PTPRM, SNRPD2, PLVAP, OR2W5, NADK, WWC2,
FFAR3, ZBTB35, PRR16, C3AR1, DIAPH1, MMP19, ELP3, CST4, TMEM171, SLC43A3, GAGE1, SINHCAF, TFB2M, KCNQ1DN, FKBP1C, CENPO, POLR2D, COL11A1, LDLRAD2, LHX5, KIF23, ELOA3P, MTMR11, PROCR, CFHR5,
CNOT10, PRKD3, EIF2B4, SMAD5, IFIT3, NOG, SLC25A33, TRIP12, PSMD7, RPLP0, QSOX1, CREB1, RRAGD, DCLRE1B, ZDHHC2, ZNF512, SLC37A4, MRE11, FOXI2, SAMM50, IFIT2, SLC45A1, SVBP, CD99L2, ADRA1B,
DELE1, CCL24, RPS10, SETD2, SCO1, SOAT1, RBM6, DPF1, HERC2P2, CCDC112, ZC3H12C, SERINC4, SFT2D1, COX11, PRPF3, GPR149, EDNRA, LRP12, UBE2T, EDN1, TRMT1, KPRP, ZNF780B, MUC2, PPP1R12A,
WASHC2A, XKR8, CR1L, LAIR2, HGF, AADACL4, CRTAP, YWHAH, CD300A, BRD9, MYO1G, MYO7B, PF4V1, ODAD1, TSEN2, ACOT6, PLAT, CST1, UBE2S, EME2, TPTE, NEUROG3, TOR1AIP1, PRSS3, LIPI,
NUDCD2, RGS4, MYO1A, RSRC1, ZCCHC10, MYEF2, TIMM50, LCE2B, SLCO4C1, RGS17, NOL11, UBE2D3, COPS9, AMD1, SNW1, PLAC9, BLMH, RGPD5, OR2T34, DKK2, DDX52, B3GAT3, PPBP, CORO7, ALPG,
SERPINA11, LANCL2, CHEK1, METTL6, VANGL1, ARMCX4, IL17RD, MRPL3, CCBE1, SETD1A, PLEK2, FOXB2, POFUT3, ACSL4, TRAF2, TRMU, ZSWIM7, CRIPTO, LMTK1, LSM12, ITGB1BP1, USP40, IL16, CAPRIN2, TMED6,
HIPK1, PTTG1, PTPRCAP, TRIM73, CSF3, AKAP10, SNRPB2, CHRDL1, NUP153, FBXO34, CENPM, RAD17, PAFAH1B2, IRF3, ZDHHC14, USP29, IFNA4, ATP8B4, FRYL, PSMC5, TMEM181, BRPF1, RECQL, PAK1IP1, DAD1,
CYP3A4, IDH3B, CCL19, IGHMBP2, USP4, AP2B1, SURF4, MTMR2, POLR1C, KRT73, TRIM8, NUP205, OR2T12, PODXL, CDRT15, MED12L, KCTD5, IRGQ, STAC, KCNT1, DCT, RANBP17, KATNAL1, HDAC3, ADCY3,
LCE3B, APIP, DEFT1P, CHRM2, TSPAN3, DEPDC1B, MMP10, OSBPL11, CCDC107, TTC19, CYP51A1, PPM1G, OR10Z1, SLC25A32, CAVIN1, BMP6, DEFB121, TMPRSS7, SPR, EIF1AX, SCML4, XRCC3, ERLIN1, ADAM29, ABI2,
SGCB, IGFBP7, PCDH11Y, GSS, ELP1, RNASE13, MTTP, DISC1, DNAH17, PXDN, DPRX, API5, ZBTB12, RGPD4, ADAMTS16, OR10A3, WDR62, NR3C2, RBM19, PCBD2, IGSF1, HACL1, HCLS1, BCL2L2, OR56A4,
NPVF, DGKD, LIN7C, PRP4K, DDX4, WAPL, BAG2, SYMPK, DUSP6, SCN9A, RPL22L1, BECN1, LRP6, ATP1B3, IGHG4, SOCS2, FANCG, CYB561D1, IL2RA, DLG4, BET1, OR2L2, NOL12, LINGO2, GINS3,
METTL5, MOCOS, EMG1, DARS1, DNAJB4, OPN1MW, RPS14, CCL3, NOTUM, GAGE13, MAPKAPK3, SHROOM4, BNIP2, PCDHA7, RNF32, CFC1, ACTL6A, BMPR1A, PPARG, TNKS2, GCNT2, C1QTNF12, CAPG, DENND3, KY,
RNF181, KCNJ8, GTF2H5, PVRIG, EPHA5, SLC6A13, IL18BP, OR3A3, PKD2, RAET1G, AHCTF1, ANKRD36, ANGPTL4, ESM1, RAB34, DEFB124, FAM135B, MTMR14, ABCA10, CCDC43, SF3B4, SGCE, BRPF3, WASHC4, RBMS1,
MIGA2, CKLF, ZNF584, UMPS, SEM1, CDCA5, RBM22, TRIM52, PPP3CB, ITGB2, AP4M1, SPCS1, RGS10, QRICH1, RAB40A, TUBA3E, MLANA, EPB41L2, AGBL1, KCNN3, CTTNBP2NL, TMEM107, PTPN9, LEFTY2, BCAR3,
TMEM106A, MYO1C, GCLM, TUSC3, RABEPK, RGPD8, KERA, CYP26B1, HBG1, CCNJ, RSBN1, PDCD2, HSDL1, NANOG, NGLY1, OR11L1, HIRIP3, ALDOC, KMT5A, YWHAE, CRYBA4, TMEM97, HTR5A, WDR44, ETV4,
ANKRD49, RSPH10B, TMEM50A, JCHAIN, WASHC2C, TGFBR3, DAPK3, AP1S1, IGLV5-48, CHD8, SNTB2, FANCI, SPCS2, MRPS22, CDC40, ARPC2, DEFA3, TTC7B, ATP1A3, GARIN4, AURKB, GTPBP4, RNASEH1, STIP1, TCEAL1,
OR2T11, GHITM, PDCL3, CTAGE6, POLE4, PSMD13, EML4, CCDC141, KRT77, FLCN, MAPDA, CIRBP, CHMP4A, XAGE3, CHML, ARMC5, MT1B, SIGLEC10, HECTD1, TREH, SHE, MYH13, ATXN7L1, POLR2L, CLGN,
MCM6, ATE1, CD320, RAD54L, SLC25A19, IL7, MAD2L2, PI4K2B, CUL1, TAS1R2, MED11, ATP8B3, HCCS, PPA1, EXOC2, KCTD9, MRPL2, OR6T1, EEF1A1, SH3RF2, DAZ2, CCR8, ST7L, LYZL2, COX7A2,
LIMD1, PEX12, CHMP7, NPAT, ECHDC1, KIF11, EPDR1, SLC22A14, OR4C11, CEP290, CRYBB2, CD300E, RAB3GAP1, CAPN11, MED22, ZNF519, ACAT2, LYZL1, ZMYM1, H4C1, H2BC12L, TTC23, USP10, FBXO47, RASAL2,
CEP55, ALDH9A1, HSP90AB4P, CEACAM4, EVX2, ALDH7A1, PPM1E, NAPG, ZNF639, PDZD7, TSLIG3A, DCD, KIF4B, DLEU2L, ZNF157, OR51B2, GOLT1B, TEKT4, CD27, DDX19B, UNC13A, SART3, ACIN1, PTDSS1, CSNK1G3,
PIN1, RPL15, RHOJ, PDCD5, TREML1, FAM9A, POLR3K, PFKP, KRTAP12-2, RPS16, FANCL, RBMX2, SPIRE2, GPX1, SCML2, GABPAP1, ZRANB2, TTLL13, UCHL3, CNTNAP1, FANCB, MFAP3, HSPA6, DTD1, LRRN3,
ZNF783, RPS9, FKBP2, UBE2E1, ZNF428, CREB3, SEPTIN11, SERPINB8, AGPS, GPLD1, RPUSD4, SHOX, GUSB, TRIM65, NEU3, DTX2, SAMHD1, CEP63, TMCO1, CPSF2, NDUFB3, DHDDS, ELAC2, PCP2, EID1,
APOBEC3C, CA6, DHX35, SIPA1, REXO4, CDC42SE2, LEP, DYRK4, TCOF1, PHB1, KIAA1586, SH2D1B, H4C7, PRC1, FCER2, TBCE, TRMT6, SPC25, ATG12, OR5B21, SLC25A13, ETFA, C8A, TAF3, ASB10,
ANXA2P1, GTPBP8, ADGRF1, FCGR2A, TST, AKAP8, SLC25A20, HSPA8, MYL7, ALG9, ADPRS, H2AZ2, OCIAD2, STK16, MAGEA5P, RPS17, SRGAP2, ETS1, PSMD4, FHOD1, DKK4, KRTAP9-3, CCDC88A, CHRNA5, GPC6,
TTLL6, MT1H, RNASE12, MS4A4A, MCUB, ABCF1, KRTAP10-6, DOCK3, ADGRE5, OR2T8, TRIT1, HIGD2A, SLC15A4, TIGD2, SH3PXD2A, SPACA3, VN2R1P, CCDC14, JMJD6, KRTAP4-3, USP12, IGF1, ATP6V1D, FPGS, ATR,
FSTL5, TAS2R13, KRT33A, MEG3, AKAP7, IGHG2, IK, RP9, SLC25A25, CSF1, NMD3, OR4K15, PSPC1, PEX6, MTMR7, IGBP1, TSSK2, CYP2A13, ALG8, BTBD2, TOMM22, MSN, RPS7, FAM74A4, LRRFIP2,
CELP, KRT26, KLHL12, CER1, ASXL2, RPGR, OR4C3, IGLV2-8, ZNF394, TRIM48, TCEAL7, SFMBT1, ATCAY, BANP, TTLL7, CD177, OR2T5, RPL36, STYXL2, NECAP2, UBP1, GLUD1, ALDH18A1, RPP25, ITPA,
ANKS6, KRT25, AFMID, CDCA8, RPS12, HMG20A, POLR3B, KPNA4, CSNK2A1, SP100, ZNF142, RAD54L2, VDAC2, IGLV7-43, UNC119B, MPP1, CHST10, MPHOSPH10, IPO8, ETNK1, HDAC1, NFKB2, ARHGDIA, TLCD4, MST1,
RPL26, EIF2S2, BAHCC1, AP3M1, MT1X, SPANXN2, CCT8, MRPL45, DGKZ, OR1K1, ZNF619, RPL14, ARG2, OR4D9, CDK2, ADORA2B, GLIPR1, ZCCHC13, CCR10, GPR3, XPO6, PKD2L1, OR5K1, CHCHD2, ADCY7,
TSPAN5, TARBP2, TMPRSS5, CCDC82, RPL9P7, KRT27, UBB, APAF1, SUMO1, PALLD, HDAC10, FBXO27, DDX19A, TMEM33, MT1F, RANBP2, OR5P2, PRORP, OGFR, AP3M2, DKKL1, LCE1D, METTL3, WDR17, NSUN3,
PDZD11, HPSE, MSH3, FKBP7, NDUFS3, PICALM, USP1, PRR9, KRTAP6-3, CLDN22, FMO6P, RPS21, MEPCE, STK32C, DOCK7, DBN1, SRPRB, BRCA2, PIP4P2, SNX15, BNIP3, MAN1A2, ADH5, LCE1E, SLC60A2,
OR4F17, MAP7D1, FKBP15, MFGE8, TSN, FIS1, DDX51, POLA1, CLEC4G, SDCBP, DDX56, VNN3P, CIAO2A, RPS25, FCER1A, EHBP1, RASSF1, PKN1, PHLDA2, MINPP1, MAGEA4, MTREX, OSBPL8, F2RL3, BRI3,
S100A6, FAM91A1, TXNRD1, TERT, CYP2U1, FOXP1, LMOD1, ACLY, CMTM7, RGN, MAPRE2, RPL27, IPO7, EVC, GCA, BCL2L1, FAM111A, TAAR2, TRIM71, CNN2, ACAA2, RTL8B, FREM2, RAD1, COMMD10,
NFATC2IP, UBL7

Low expression (1139):
KLHL9, SQLE, SLC19A1, SPNS1, HOXC9, JUND, HOMEZ, TAF12, ADCK1, GOLGA5, UBQLN2, METRN, ZNF563, BCL3, CPT2, IRX2, KCNK12, ZNF554, RGS9BP, TFAP2A, DAAM1, CITED4, ZNF517, ZNF213, FOXL2,
ESX1, TYW2, SAC3D1, IRF2BP2, SNN, ZNF641, TPD52L1, GSC, ZNF540, WASHC5, PATJ, MARF1, PPP1R3D, EIF2AK1, FOXC2, PFKL, IER5L, NETO2, LRRC15, TEF, ZNF283, KRTAP8-1, TMED10, ZNF318, BSDC1,
CNOT12, H2AC13, ZNF575, SLC2A4RG, NSMCE2, THAP8, KIAA1217, QRFP, LAMP1, OR51E2, ARHGAP8, TMEM102, TACR3, PCDHB1, OR1A2, NDUFB7, VPS39, FAM53B, PAFAH2, PBX1, IFT70A, RNF139, CHRM5, RHOT1, APOF,
LRP3, GPR62, ULK2, DLL3, SACK1H, VAV3, VCF2, DEFA4, OR7D4, BOLA1, SPATS2, KLRF1, C1QL1, PLXNB1, ANGEL1, DDIT4, KLHL24, ATP6AP2, HSPA1L, RAB3D, PENK, KRTAP13-2, GAPDHS, SERINC5, HTR2B,
NRTN, ACSS2, C1QTNF4, UNC93B1, KCNC3, RAB40B, HBP1, FOXE3, NDUFB9, CLDN14, ERMAP, GGPS1, PIGZ, VPS13D, SPSB3, WNT3A, ZNF490, FANCF, JUNB, PTGER1, CXCL16, CD3E, ARL8A, NKX6-2, PNRC1,
TOB1, CHCHD5, CTSD, GPR6, GAS1, GPR141, NCOA3, PHOX2A, ZNF616, FIGLA, CCDC120, CD24, OSBPL2, SLC7A13, SOX4, KCTD15, HOXA13, STX19, PIK3C2B, MAGED1, ANKRD9, CRIP2, NOTCH3, RARG, OLIG1,
FAM110A, SPATA6, BIRC8, SLC16A2, NHSL3, ZNF703, LYSMD1, ZNF256, IQCE, CEBPB, ZNF792, TSNARE1, MAL2, PHF21A, RAB3A, CASK, HES4, SEMA3F, RNF39, H2AC25, TMEM121, GDF6, B3GNT6, GSPT2, DEUP1,
SPATA8, GABRG3, ZNF141, ZNF329, HBQ1, SLC27A1, OR8B12, SOX3, EPHX1, ZNF205, GRHL2, NDUFB11, KBTBD11, OR2L13, PPP1R13B, CFD, POU3F3, HOOK2, RNF183, NDRG2, LRRC3, CYB5D1, GPR150, ZNF571, TMEM17,
FAAH2, TMEM143, IL22RA2, RAB27B, TFG, MEX3B, NR2F6, OR10X1, AVP, ITPKC, SLC9D1, ODAD4, DUSP21, MAF, ADRA2C, NDUFV1, HSPB6, ANGPTL6, RB1CC1, NINJ1, GM2A, KCNJ13, BTBD3, MMP8, ULK1,
USH1G, KLF9, STK3, OR52J3, H1-5, CACNB3, GNAZ, VASN, MSX2, TLX2, TSPAN7, CDK2AP2, MANBA, UBE2V1, PIK3R3, P2RY10, DDX17, SEL1L, ARSA, LYPD3, HSD11B1L, HOXC11, KCTD18, OR4C16, ROGDI,
XK, IL10RA, SNX13, ANKRA2, WASL, HOXA5, TPP1, PCMTD1, RASL11B, GAB1, ARRB2, SUSD6, ZFP3, ATF7, CHFR, ZNF12, EPHB3, GALR3, XRCC1, DYM, IL1RAPL2, POLB, EDEM2, LITAF, PANX3,
TIGD6, THBS3, CCNG2, NBEAL1, ZNF668, WNT9A, ZNF44, SH3YL1, TRAPPC5, UBE2H, PTPRK, OR8I2, NCOA2, FBXO15, ZNF649, TBX2, NT5M, KCNK9, C1QL2, CBLB, DYNLRB1, TMEM47, PLEKHH3, INSL6, CHRNA3,
FBXO44, ZNF607, FBXO6, KRTAP10-12, IRF6, SOX18, GNRHR2, WNT6, CTSF, PTPRS, MAFB, FNTB, TMLHE, GPR27, KRTAP13-1, GALNS, CACNG8, TRIB1, DVL3, MAP7, JSRP1, RGMA, CBS, PCDHGA2, FBXL20,
TRIB3, CDC42BPB, YPEL1, HOXA10, NANOS1, DGCR2, EEFSEC, ZNF491, ZNF81, G6PD, HOXB5, DEFB128, ZNF565, TRPM4, TNFRSF25, PLCB4, ZNF287, DHRS3, FCGR1A, WIPI2, CYP7B1, OR2B2, TMEM88, OLFM2, ZFP36,
TMEM169, OGN, TRAF7, RNF144A, TRAPPC6A, UTS2R, ZNF740, TMT1A, RTN4RL1, ZC3H6, PTK2B, S100A7A, ATP7B, SRGAP3, ADGRG1, FAM89B, TGIF1, ZNF165, PER2, RIPK4, CCL5, WNT11, FYTTD1, EFHC2, PSEN1,
ERCC6, OR4K13, AQP11, CASC2, DIO3, TMEM100, ERCC4, EBAG9, SPATA7, SYT7, OR10K1, FUZ, DYNC2LI1, CCDC24, CDR2L, OR10J5, CXCL9, NCOA6, CD200R1, JOSD2, PRRG2, MRTFB, RNASE9, HUWE1, ALPK1,
LDOC1, CHST6, MOCS3, ZNF664, ICAM3, GNPTG, ZFP64, CDH1, MYOD1, RTKN, SHTN1, MAGEH1, FXYD3, SYNJ2BP, ZBTB46, CCDC22, GPKOW, ADNP, NKD1, MBOAT2, UNC5B, OR51F2, TDRD3, IQCK, KCNC1,
ATP6AP1, ATOH7, LMBRD1, SACK1F, SNX21, COQ6, C8G, HADH, IRX3, TBX3, PDX1, LY6E, GPRC5B, MN1, TEX2, KSR2, UPK2, EHD3, ATRN, BIK, PLA2G12A, TMEM176B, MTSS1, PCSK4, OVOL2,
DYNLT5, TMEM141, ENDOG, CTXN1, SPATA2L, FOXF1, ZBTB1, EPN3, CXCL5, GRTP1, EHF, EFNA1, ZNF747, PCCA, PRUNE2, SCARB2, NAT2, HS3ST3B1, B3GNT1, CASKIN1, TXNDC11, TRIM62, DCXR, CDKN2B, TP53I11,
KRABD3, GPR34, GNRHR, NF1, IRAG2, KCNG3, ZNF41, SNTA1, RREB1, CHST12, ZBTB3, DENND4C, TM9SF4, WNT7A, DMBX1, GPC4, OR5A2, JAG2, SPATA2, LHX2, MGMT, CDC42EP4, DNASE2, RAB33B, HLF,
SLC16A1, BLOC1S3, SLC2A11, GRIN2D, ZNF14, TRIM46, VPS28, EN1, KCNK13, XKRX, YPEL3, GMPPA, CDH22, MMAA, GEMIN8, KREMEN2, SPINT1, RAI2, RABEP2, TP53INP1, ACOX3, LAD1, ERMP1, ISL2, RSPO3,
TDRD1, PRR15, MARK4, HOXC10, RAB40C, NOVA2, LRRC36, EXOC4, CBFA2T2, SEMA4B, H1-3, ASH1L, ZFYVE1, NKX2-2, TRPS1, PCDHB10, EPHX2, MRPS21, SLC22A16, CNFN, CLMN, NUDT10, NEURL2, PTPN18, TM9SF2,
ARMC3, CDC42BPG, BSCL2, THRB, TSPAN13, SOCS1, ACY3, PTPRU, DUSP16, LUZP4, RDM1, SEMA4A, MEX3C, TESK1, GPR139, PIGT, CISH, RARB, DOK6, MARCKSL1, LARGE1, SMARCD2, SLC2A5, OR5I1, TSC22D3,
EEF2K, KLF13, CRELD2, USP2, CDS1, IDH2, RAB11FIP4, MBD6, SLC6A9, SEPHS2, EPHA1, HCRT, LRP11, ACTRT2, PEX11A, MLNR, WWC1, CD40LG, TMEM127, LRFN3, IFT122, TBC1D10A, MNX1, CLCN5, PPM1J,
ZNF555, CRTAM, ZNF30, DNAI7, DYRK2, ZNF397, RNPEPL1, ACSM3, PPL, SORL1, RORA, DTX3, DLX3, WHRN, MMUT, ZFP36L2, HOXC13, TRPC7, USP51, PPP2R2B, SLC44A1, MSI1, AUTS2, RAB5B, TRPM2,
RXRA, SREBF1, NFS1, LRRC41, IMPG2, C1QTNF1, LRRC4, TMCC1, SLC39A2, DHTKD1, TTYH2, BCDIN3D, NF2, RNF24, CLCN7, MC3R, CLECL1, ZCCHC2, PEX26, BARX2, THAP9, FAAH, ADSS1, IL1R1, MGP,
SYCP2, ARAF, METTL9, FGF4, HOXC12, SLC5A1, EPB41L1, ZNF350, EPB41L5, GPC1, COBLL1, KCTD1, BLVRB, TMEM125, ZDHHC24, HACD2, DLG5, SIAH2, BMP15, RUNX1T1, ATP5ME, FA2H, OVOL1, SLCO5A1, ZNF410,
CCNP, PAQR4, CETN2, CELSR1, CD38, MAGIX, FBXO32, HMMR, OR9G1, PPP2R5B, GRHL1, FLYWCH2, MGAT3, SSBP2, OAZ3, SMC1B, PLD3, CNBD1, TULP4, SLITRK1, IFT70B, DYRK1B, MFSD11, FLVCR2, PLXNB3,
NRIP3, ARX, ZNF217, PNPLA3, KL, RET, MS4A7, OR51V1, YIPF2, SUMF1, LRRC1, EOMES, HS6ST2, TTPA, FIZ1, OR11H6, CABYR, PCDHB5, BCKDHA, KCNQ1, MAZ, PPP1R3B, LY75, SSH3, SLC1A4,
ZNF362, ARHGEF10L, TMEM134, OR1L4, RASD2, CCDC140, AP3S2, CUL4A, SLC12A7, PLCD1, BRWD1, PTPRF, FGFR2, PIP4K2C, PRKAB2, SS18L1, NPTX1, NTN1, USP30, FBXL16, CTNND1, FLRT3, CIDEB, RFX1, PYCARD,
KLRG2, CENPH, RTN4RL2, DHRS7, EPB42, PCDH10, ASPA, GIMAP4, ACAD10, LDAF1, GRAMD1A, ADCYAP1, TLE2, RARRES1, GPR176, MARCHF9, BBS9, DOP1B, MYO3A, ZNF483, GABRA4, HOXD8, KMT5C, NDUFB2, PCYT1A,
CRYBB3, MYOZ2, KRTDAP, ZNF570, ATP6V0C, MMP17, SLC66A2, RHBDL3, GCC1, PPP2R2C, GLYATL1, DNASE1L2, FGD4, CHST9, GLCCI1, OSBP2, SMAD6, ABCB8, CXCL3, GLUL, IQGAP2, GOLT1A, HSD17B10, CALCOCO1, ZNF148,
PSTPIP2, PAK6, ERGIC1, IMPA2, DNAJC4, ZNF18, GARIN3, CDKN2A, STARD10, DCP1B, MMP21, ZNF577, ZNF467, PLEKHA7, ISOC2, SEMA3B, TP53RK, FOXP3, HOXC4, MMP24, DDIT4L, CHEK2, MARK2, OTUD7A, CUZD1,
RCOR2, RASGEF1B, USF2, PTGFRN, KRT20, OPRD1, OR13C9, PLEKHA1, ZNF423, ZNF568, KLF3, TMC4, GLRA2, SPIN1, SLC27A5, BCL6, TARBP1, ZIC3, ATP1B2, VPS26C, MSX1, PCDHB7, SLC10A4, KRTAP23-1, NUMB,
SERPINA3, NDE1, ZNF257, SIX2, ZNF93, COG7, IL2RG, ELMO2, SLPI, OXTR, WDR31, SMCR5, TMPRSS11F, PRSS22, PIK3IP1, IL17RB, TMEM41A, NIPSNAP1, WT1, GPR151, CCDC121, SLCO1A2, ING1, FMO9P, MAN1C1,
CRABP1, SLCO4A1, GDPD3, NRIP1, HRK, NECTIN4, MAL, CLEC1A, SPOCK1, GNS, KRTAP20-2, ETNK2, ZCCHC3, CAPS, ZNF433, PARVB, FUT5, TRPV4, CNMD, SERPINA1, RPE65, CAND1, CXCL14, PAPSS1, TLE4,
WNK2, SUOX, CARD14, SLC9A8, BCL11A, OTUD5, LRRC17, FAH, NAALADL2, MGST3, OXGR1, GARIN6, PHLDA3, MXI1, ETFDH, TNK1, HJV, ZFYVE21, EIF4E3, IFI27, RASAL1, OR51F1, ARVCF, DOCK8, CYYR1,
KLF14, PCBD1, F13B, SMUG1, PEX11G, SOX12, COX8C, ZNF711, LGALS2, OR8D4, FGF11, ZNF253, TFAP2C, CA8, CALB1, ACSL3, DGKE, SIPA1L2, AP2M1, ADRA2A, ZNF750, CREG1, NDFIP1, WDTC1, ATP9A,
EFCAB6, A1BG, DRD2, DLX2, SIGIRR, DACT1, HOXA1, DBP, JPH3, DAPK1, WDR88, GPR171, PDE1A, DUSP2, CETN1, TBC1D17, HOXB6, KCNK10, CLYBL, FUT9, TXLNA, MNT, PCYOX1, TBKBP1, HTR2C,
ELOVL4, MESP1, ZAR1, GPHB5, ACSS1, IFT54, PLEKHG5, CHRNA7, BLNK, ACBD3, RERG, GRB14, TGFB3, FRY, FSD1, GGN, NACA2, SGPP2, OR51S1, OR52L1, MFAP5, ABCA12, CYSLTR1, COQ8B, ZNF354C,
PIP, HUNK, LYPD1, ST6GALNAC2, ITGB6, BATF, WDR13, BCL2L14, ATP6V1A, ZSWIM1, RNASE2, ZNF773, RDH10, UBOX5, ZNF414, ARMC2, TESMIN, GAL, GSTT1, CHD6, OR8A1, CD93, AUH, SESN2, GDA,
ADRB3, RAB2A, DAPP1, ZNF492, PCDHGB3, HOXA2, EVL, SLC15A3, DSC1, GLYATL2, STMN4, KATNAL2, ALDH1A1, DCDC2, GSN, ZNF610, IPO13, KLF2, GPHA2, ERBB2, TH, TMPRSS3, TP63, NXPH4, CDSN,
SPEF2, MMP15, WDR91, HELB, HCP5, ZNF695, CIB2, PTGIS, RIC3, GHR, SLC15A2, XYLT1, ZNF625, LIPC, SULF2, GADD45G, HOXB2, LRRC31, SIGLEC15, USP9Y, TCEA2, LAMA3, POF1B, CLEC7A, SYNGR3,
CACNG2, CYP4X1, SCN8A, SELENOP, GALNT14, SNRPN, ACP3, ZNRF2, PGAM2, RECQL5, FOXE1, CYP4F11, C3, SULT2B1, ADCY1, GLS2, DEGS2, CLIC2, IGFBP5, BMP7, ITGB8, RCN3, IYD, AK7, CLTRN,
DNER, NDUFB10, USP38, SLC9A2, GUCY1A1, SLITRK6, TRIM29, SLC4A8, CSTA, ZIC1, KCNK15, TMPRSS2, EFNA3, ELAVL2, ZNF506, PTPRN2, EGR3, ZNF471, CD109, GPR87, CSAD, KRT23, CDC42SE1, ATP2A3, TENT5A,
KCNMB4, POU2F3, AR, ELOVL2, KLF8, NLGN4X, BLCAP, VCAN, CEACAM6, ESR1, SERPINB5, CACNA1D, ANPEP, KMO
